Organism: Mus musculus
Source: Gene Ontology annotations
Aspect: biological process
Evidence codes: IEA electronic annotation; IMP mutant phenotype

Genes annotated directly (2):
- Prdm1 (PR domain containing 1, with ZNF domain): involved in, IMP PMID:27102484; IEA
- Zfp683 (zinc finger protein 683): involved in, IMP PMID:27102484; IEA

GO term: regulation of extrathymic T cell differentiation
Any process that modulates the frequency, rate or extent of extrathymic T cell differentiation.
Identifier: GO:0033082
Parent terms: is a regulation of T cell differentiation
Regulates: regulates extrathymic T cell differentiation
